HOMEZ (homeobox and leucine zipper encoding)
Homo sapiens, ChEA3 tissue library, breast

Content: genes co-expressed with the factor in samples of this tissue

Co-expressed genes (300):
RP11-505K9.3, GPR61, KRT8P29, MED15P7, AC005077.5, RP11-758H6.1, FLYWCH1P1, MTND4P21, ZP3, CA15P1, RP11-158L12.2, HNRNPA1P40, HNRNPA1P69, INKA2, GUCY2GP, BPIFA4P, DKKL1, AC009014.3, C9orf85, CDK20, KRTAP9-3, CCDC149, RP11-278L15.4, IGHV2OR16-5, DCAF13P3,
KRT18P4, GGT3P, RP4-614C10.1, RP11-434C1.5, RP5-1059H15.1, KRTAP10-10, RBFOX3, PRDX3P3, GAMTP2, OR52B2, CTD-2336O2.2, RP11-615I2.3, RFPL3, FAM220BP, CEACAMP5, ESCO1, EXOSC3P2, GPHA2, TMEM273, NUTM1, FEM1AP4, MTND2P20, MRPS33P3, MED15P6, PRAMEF26,
RP4-593A12.1, RP11-544H14.1, RP11-88L20.1, NEK4P2, TAAR5, KCNK16, AC090505.5, LLNLF-136C3.1, AC007136.1, RP11-478B9.3, RP11-359P18.5, AKR1D1P1, OR5AK3P, STRCP1, RP11-575G13.3, OLIG3, OR6C4, OR52A1, CCL17, TMEM97P2, AC069154.4, AF121897.4, RP11-98L5.5, RABL2B, HYAL6P,
RP11-48O20.5, MIPEPP1, AC004987.10, MYCLP2, ABC9-43961700F1.1, RP4-753D5.3, OR5B3, RP11-21G20.4, CTD-2343P13.1, RP11-118D22.3, RP11-224O19.5, ZNF526, REXO1L3P, GLI1, TECTB, AKR1B1P6, SOST, OTOG, MTCYBP10, AC073091.2, GSTA5, CCNB1IP1P1, PLEKHD1, KRTAP9-2, VAX2,
RCC2P7, SPATA31C2, GGTLC5P, IGHV3OR16-16, RP11-385M4.3, MAGEB5, HOXB1, AC073150.6, AL133247.3, SPATA22, ZNF16, AC007908.1, RPS12P15, CTC-327F10.1, RP11-427E4.1, RP11-638O6.1, LINC02694, FEM1AP1, SACK1H, UNC93B6, RP11-98P2.1, MTHFD2P4, MTND5P23, OR51R1P, QRSL1P2,
ARL5AP2, FEM1AP2, GGTLC4P, ELOCP32, RP11-12A20.4, CDIPTOSP, AL360294.1, RP11-278L15.3, AKR1B10P1, DNAJB3P, RP4-810F7.1, MTND6P10, RP11-265D19.7, IGKV2OR2-1, MTND4P25, CCDC187, ANKRD63, RP11-366M4.18, ANKS6, ELOCP30, RFPL3S, KRT18P45, ACCS, P2RX6, ABCG1,
ATOH1, RP11-365D9.1, OR8B12, KRT18P24, TBC1D22A, RPL7P25, RP11-740D6.3, CTD-2008P7.7, CTD-2315A10.2, FAM217A, CDC20P1, PRAMEF11, FAR2, RP11-813B8.2, RP4-663N10.3, ARGFXP1, RNF138P2, RP11-428F18.2, BCL2L13, YRDCP2, RP11-295B17.6, CFC1B, OR10AF1P, PHKBP1, NUP210P1,
PHB1P2, RAET1M, RP11-138A23.1, PRPH, MTHFD1P1, RP11-191L9.5, MROH3P, TP53TG3GP, MTHFD2P6, ZNF346, GOLGA2P1, TRBV6-4, JADE2, RP11-249C24.12, OR4R3P, STRC, CICP13, PHB1P14, PMS2CL, RP11-986E7.2, SIGLEC11, OR1P1, CCNT2P1, HMGB4, OR51E1,
RP11-228G3.1, CICP16, LILRP1, RAB9BP1, C2CD4D, CCDC140, AC009541.1, GRAMD4P1, RPS11P6, KRTAP12-3, GGT8P, PIP5K1P2, KRTAP9-8, GTF3AP6, GPN2, SPDYE19P, SATL1, COG8, RPL5P16, OR7E8P, ZNF790, RP3-455E7.1, RNF113B, CES4A, C19orf84,
C1orf94, RP4-609E1.2, RP11-344L13.1, RP11-507J18.1, RP11-12A20.13, RP11-144A16.5, MARCHF10, CTD-2027I19.2, BNIP3P2, RCC2P5, TEX56P, CFL1P7, KRT18P3, IHO1, RP11-96K14.1, AF003529.2, RP6-186E3.1, OR51I1, STKLD1, NME1P1, HOMER2, SNX18P23, IDH3G, LL0XNC01-16G2.1, RP11-272M24.2,
DNASE1L1, FSD1, AC006548.26, HCN4, OR7E4P, CSTP2, EIF2AP4, LNX2, RP3-474G15.1, ITIH6, TPTE2, AC074117.13, GAPDHP54, ACER1, RP3-486D24.1, FAM187A, CLEC16A, IGHVIII-67-4, AL928654.7, REXO1L6P, LGALS17A, KIAA1614, RPEP5, NPC1L1, RP11-440D17.2,
PRDM15, BCLAF1P1, SEMA4F, GAS2L2, ZNF79, TUBBP5, ZNF587P1, LENEP, DDX39BP2, KRT18P1, GGTLC3, OR10N1P, RPEP3, OR10J5, UBE3AP2, OR4K16P, AC008746.5, ALG1L1P, SLIT1, RP11-834C11.7, TUBB8P5, ZNF214, LTB4R, CA15P2, KLF18
